Organism: Saccharomyces cerevisiae S288C
Source: Saccharomyces Genome Database phenotype annotations

Genes whose perturbation gives this phenotype (8):
- CYC1 (cytochrome c isoform 1): null, classical genetics PMID:34584120
- GEP5 (Gep5p): null, classical genetics PMID:34584120
- PPA2 (inorganic diphosphatase PPA2): null, classical genetics PMID:34584120
- CYC2 (oxidoreductase): null, classical genetics PMID:34584120
- MEF1 (Mef1p): null, classical genetics PMID:34584120
- COX7 (cytochrome c oxidase subunit VII): null, classical genetics PMID:34584120
- IMP1 (endopeptidase catalytic subunit IMP1): null, classical genetics PMID:34584120
- SDH2 (succinate dehydrogenase iron-sulfur protein subunit SDH2): null, classical genetics PMID:34584120

Phenotype: chemical compound excretion: decreased (succinic acid)
Parent terms: is a chemical compound excretion: decreased
